Organism: Gallus gallus
Source: Gene Ontology annotations
Aspect: biological process
Evidence codes: IBA biological aspect of ancestor

Shown not to apply (1):
- NUDT16L1 (nudix hydrolase 16 like 1): involved in, IBA

Further genes annotated to more specific terms (2):
- ZCCHC7 (zinc finger CCHC-type containing 7)
- EXOSC10 (exosome component 10)

GO term: sno(s)RNA catabolic process
The chemical reactions and pathways resulting in the breakdown of snoRNA, small nucleolar RNA, any of a class of small RNAs that are associated with the eukaryotic nucleus as components of small nucleolar ribonucleoproteins.
Identifier: GO:0016077
Synonyms: sno(s)RNA breakdown; sno(s)RNA catabolism; sno(s)RNA degradation
Parent terms: is a RNA catabolic process; is a sno(s)RNA metabolic process
Child terms with annotated genes: nuclear polyadenylation-dependent snoRNA catabolic process (2)
